Organism: Homo sapiens
Source: Harmonizome dataset CM4AI U2OS Cell Map Protein Localization Assemblies
Set type: biological term
Association: protein-biological term associations from integrated AP-MS interactions and IF imaging
Measurement: association by data aggregation

Genes (9):
- FBXL19 (F-box and leucine rich repeat protein 19)
- CUL1 (cullin 1)
- FBXO46 (F-box protein 46)
- FBXL17 (F-box and leucine rich repeat protein 17)
- LZTR1 (leucine zipper like post translational regulator 1)
- FBXO11 (F-box protein 11)
- FBXW2 (F-box and WD repeat domain containing 2)
- SKP1 (S-phase kinase associated protein 1)
- KDM2A (lysine demethylase 2A)

Set: SCF ubiquitin ligase complex
A ubiquitin ligase complex in which a cullin from the Cul1 subfamily and a RING domain protein form the catalytic core; substrate specificity is conferred by a Skp1 adaptor and an F-box protein. SCF complexes are involved in targeting proteins for degradation by the proteasome. The best characterized complexes are those from yeast and mammals (with core subunits named Cdc53/Cul1, Rbx1/Hrt1/Roc1). (Gene Ontology, GO_0019005)
